# Cebpa (CCAAT/enhancer binding protein alpha) (part 7 of 9)

Organism: Mus musculus
Source: UniBind robust binding sites
Method: ChIP-seq peaks with a well-placed motif match, within 1000 bases of a transcription start site; from most of the collection's experiments

Genes with a site, most supported first, continued:
Mab21l2, Iqgap3, ENSMUSG00000105288, Gm25820, Rit1, ENSMUSG00000078684, Msto1, Trim46, Crtc2, Sprr2e, Lce1h, Gm37245, Rfx5, Sema6c, Gm4349, H2bc21, ENSMUSG00000095260, Gm42819, Gm12440, Gm42941, A230001M10Rik, Ngf, Gm43060, Phtf1, Gm42696,
Gm29572, Sort1, Psrc1, Gm12522, Gpsm2, ENSMUSG00000105371, Slc72a1, Frrs1, Arhgap29, Gm42970, ENSMUSG00000106230, Clca3a1, ENSMUSG00000106361, Rpl36a-ps2, Dnai3, Mcoln2, Adgrl4, Gm2860, Nexn, Gm6520, ENSMUSG00000083186, Rps20, Gm24016, ENSMUSG00000086233, Trp53inp1,
ENSMUSG00000083572, Gm25623, ENSMUSG00000084119, Slc35a1, Smu1, Sigmar1, Unc13b, Tpm2, Reck, Tomm5, Hemgn, Ppp3r2, Gm12477, Mup1, ENSMUSG00000086253, Mup-ps5, ENSMUSG00000094948, ENSMUSG00000095532, Zfp37, Bspry, Gm11221, Mpdz, Zdhhc21, Adamtsl1, Gm13273,
Gm49890, Gm12607, ENSMUSG00000098669, ENSMUSG00000052767, Hook1, 9530080O11Rik, ENSMUSG00000085710, Jak1, Dnai4, Prkaa2, Glis1, ENSMUSG00000087195, 4933424M12Rik, ENSMUSG00000028612, Gm12737, 9630013D21Rik, Cmpk1, Gm24045, Dmap1, Or10ak8, Gm12863, Ppcs, Zmynd12, Zfp69, Yrdc,
1110065P20Rik, Gm12931, Adprs, Mir7119, Nhsl3, Sync, Tssk3, Fam229a, Tmem234, Eif3i, Ccdc28b, Tmem39b, Med18, 1700021N21Rik, Rsrp1, Gale, C1qa, Akr7a5, Slc66a1, Padi2, ENSMUSG00000048406, Dnajc16, Casp9, Gm13039, Rps19-ps3,
Gm13206, Lzic, Nmnat1, Gm13090, Phf13, Icmt, Nphp4, Cfap69, Steap2, Steap1, Abcb4, Dmtf1, ENSMUSG00000085352, Gm52805, Gm28710, Gm43216, Armc10, Fbxl13, Psmc2, Dnajc2, ENSMUSG00000073152, Snhg26, Chpf2, Mir671, Gm22656,
Dpp6, Khk, Ppm1g, Gm43659, ENSMUSG00000088514, Yes1, ENSMUSG00000107277, Gm43693, Maea, Htra3, Ablim2, Evc, Rab28, Cpeb2, Gm42551, Ldb2, Ncapg, 1600023N17Rik, Gm42976, Gm3716, Gm42565, Gm43769, Gm43793, Gm43717, Gsx2,
Pdgfra, ENSMUSG00000107061, Tmem165, Gm34728, Sult1b1, Sult1e1, Gc, Afm, U90926, Gm6450, Gm24623, Gm43148, Gm42759, 2310034O05Rik, Sec31a, Ptpn13, Ibsp, Abcg3, Slc26a1, Zfp605, Gm42779, ENSMUSG00000104705, Ung, Myo1h, Fam222a,
Gm57857, ENSMUSG00000086368, C330018A13Rik, Gm43637, Rfc5, ENSMUSG00000086075, ENSMUSG00000082365, Hectd4, Gm43420, Gm15846, Orai1, ENSMUSG00000106555, Dnah10, ENSMUSG00000106082, Ncor2, Gm42633, Stx2, Mrps17, Nipsnap2, Limk1, Vgf, Muc17, ENSMUSG00000081228, Cops6, Mir25,
Mir106b, Mir93, Gm38232, Fam20c, Psmg3, Gm26938, ENSMUSG00000090981, Rbakdn, Ints15, ENSMUSG00000097287, Aimp2, ENSMUSG00000079109, Ccz1, ENSMUSG00000093856, Cyp3a11, Rnf6, Mtif3, Lnx2, Gm43461, Gm15409, Gngt1, Pon3, Sdhaf3, Gm26774, Gm43961,
Mios, Nxph1, Ppp1r3a, Gm36503, Gm29591, ENSMUSG00000099244, Gm15594, Asb15, Arf5, ENSMUSG00000092956, ENSMUSG00000065343, Tbxas1, Dennd2a, Tmem178b, Gm26807, Tas2r137, ENSMUSG00000104326, Trbv29, Or10ac1, Tmem176a, Tmem176b, Fam221a, ENSMUSG00000108145, Hoxa2, ENSMUSG00000081872,
ENSMUSG00000086946, Ppm1k, Vopp1, Nap1l5, ENSMUSG00000092394, 2610300M13Rik, Il12rb2, Igkv11-114, Igkv2-112, ENSMUSG00000106187, Igkv12-46, Gm43586, ENSMUSG00000105862, Reep1, Mat2a, Particl, Mrpl53, ENSMUSG00000087578, Dguok, Cct7, Pradc1, Dusp11, Gm43936, Gm44292, Gm44036,
Gm44152, Gm44414, Sec61a1, Gm44430, Mcm2, Gm44629, Gm45216, Gm43923, Tmf1, Gm20696, Eif4e3, ENSMUSG00000108076, Gm43953, Gm43947, Gm44171, Cntn4, Edem1, Lmcd1, Cpne9, Camk1, Gm43964, Atp2b2, Kdm5a, Gm44148, Gm43934,
Clec4b2, C1rb, ENSMUSG00000055818, Mrpl51, Ncapd2, Gm24175, Gm44259, Tuba3a, Gm42811, Tead4, ENSMUSG00000030363, Clec2h, Gm43914, Tmem52b, Gm34224, ENSMUSG00000107565, Bcl2l14, Gsg1, Arhgdib, Gm43927, Slco1a7, Cmas, 4930579D09Rik, 1700060C16Rik, Sox5os3,
Gm15687, ENSMUSG00000087852, ENSMUSG00000087277, ENSMUSG00000087204, Sspn, Mrps35, ENSMUSG00000107526, AU018091, Shisa7, Isoc2b, Ccdc106, Gm15510, Gm36371, ENSMUSG00000098900, ENSMUSG00000110105, Zfp606, 1810019N24Rik, Dhx34, C5ar1, Gm45508, Gm45510, Npas1, Pnma8c, Psg16, Meiosin,
Zfp114, Zfp94, Lypd5, Xrcc1, 4732471J01Rik, Ceacam2, Gm29763, Mia, Gm21983, Sertad1, ENSMUSG00000108592, Zfp59, Zfp974, Gm44744, Dpf1, Zfp27, Mir7668, Kirrel2, Arhgap33, Rbm42, Haus5, Gm21982, ENSMUSG00000097750, Gm10640, ENSMUSG00000086631,
Tshz3, Zfp175, 1700028J19Rik, 2410002F23Rik, Gm28496, Cpt1c, Gm45478, Kdelr1, Kcnj11, Gm45309, Gm45628, ENSMUSG00000102068, ENSMUSG00000088722, Gm44765, Tars3, ENSMUSG00000087834, Lysmd4, 1700112J16Rik, Lrrc28, ENSMUSG00000108427, Gm30459, 0610006L08Rik, Klhl25, Furin, Gm44967,
Gm37829, Me3, Ankrd42, Gm37008, Wnt11, Serpinh1, Gm7067, ENSMUSG00000083121, Art2a, Or52k2, Or52f1-ps1, Trim30c, Or52n4, Mrpl17, Or5p51, Lmo1, Gm9132, Far1os, Sox6, ENSMUSG00000030664, ENSMUSG00000108359, ENSMUSG00000109445, Slc68a2, Cdr2, Tnrc6a,
Orai3, Zfp668, ENSMUSG00000084964, ENSMUSG00000109225, Dock1, BC024386, Tspan32os, Gm37235, Fadd, Gm44786, Irs2, ENSMUSG00000108847, ENSMUSG00000109029, A230072I06Rik, Gm15348, Champ1, Defa-ps15, Gm45452, Gm26208, Plpp5, Pomk, Fnta, Gm45267, Rnf122, Wrn,
Dctn6, Gm45690, Zdhhc2, Gm16192, Ccdc110, Spata4, ENSMUSG00000089708, Mfap3l, Gm16178, Gm24580, Gm7619, Nat1, Gm10033, Pbx4, Slc25a42, Homer3, Fcho1, Cib3, Gm11034, Gm5353, Gm45286, Gm47209, Lsm6, Gm45435, Gm27048,
Usp38, Clgn, ENSMUSG00000074215, Rfx1, C330011M18Rik, Syce2, Tnpo2, Wdr83, Wdr83os, ENSMUSG00000082484, Gm5118, Cnep1r1, Nkd1, Tox3, Chd9, Rbl2, Gm28516, Gm24254, Gm45727, ENSMUSG00000094257, Dok4, Gm45854, Gm45258, Cdh11, Ces3b,
Thap11, Esrp2, 1810019D21Rik, Fcsk, Pdpr, Mphosph6, ENSMUSG00000074065, Gm37609, Aprt, Gm10612, Coa6, Irf2bp2, Gm47741, ENSMUSG00000111212, Phxr4, Gm7588, Icam4, Cdkn2d, Zfp872, Vps26b, Ncapd3, ENSMUSG00000085449, Gm31871, St3gal4, 4930581F22Rik,
Cdon, Or8g54, Gm48127, ENSMUSG00000064791, ENSMUSG00000095118, Gm48710, Mir100, Mirlet7a-2, Sorl1, Drc12, Abcg4, Treh, Gm10684, Pcsk7, Rnf214, Apoa4, ENSMUSG00000110864, Cadm1, Nxpe2, Gm47854, 4933407I05Rik, Mir5710, Crabp1, ENSMUSG00000076281, Gm36940,
Celf6, 4933433G08Rik, ENSMUSG00000111033, Paqr5, Anp32a, 1700055C04Rik, Gm24289, ENSMUSG00000095892, Pif1, Aph1c, Gm17098, Rps27l, Gm47110, Ccnb2, Myzap, ENSMUSG00000077821, Unc13c, Gm38254, 5730403I07Rik, Gm47818, Gm34829, Gm47499, Filip1, Bckdhb, Gm36278,
Gm8226, Gm28625, Gm22830, Ube3d, Gm37941, Gm2324, 9430037G07Rik, Gm17944, Gm37477, U2surp, Gm28424, Gm37195, Foxl2, Foxl2os, Dzip1l, Srprb, Gm37649, Ackr4, Parp3, Rrp9, Manf, Klhdc8b, Ccdc71, Usp19, Gm38366,
Pth1r, Glb1, Tmppe, Dlec1, Gm47064, ENSMUSG00000111720, Nktr, Ccdc13, Gask1a, Mir8106, Wdr45, Gm45208, Mir221, Akap17b, C1galt1c1, Enox2, Pabir2, Rtl8a, Htatsf1, Tm9sf5, Gm23615, Fam50a, Fundc2, ENSMUSG00000088335, Tab3,
Gm5402, Yipf6, Xist, Rtl3, ENSMUSG00000065095, Rbm41, Gpm6b, Gm25651, Mrpl15, Gm19026, Rrs1, Prex2, ENSMUSG00000054493, Trpa1, Rdh10, Eloc, D030040B21Rik, Pi15, Gm5252, Gm24075, Il17a, Col19a1, Gm20172, ENSMUSG00000101514, Gm19028,
Gm38173, Vma22, Ptpn18, Ankrd39, Gm3617, Dnah7b, Myo1b, Mfsd6, Gm37633, Rftn2, ENSMUSG00000097649, ENSMUSG00000087022, Bzw1, Gm28803, Gm55816, Gm28411, ENSMUSG00000089093, Gm26287, ENSMUSG00000086009, Pard3b, Gm28982, 2810408I11Rik, Fzd5, Akr1cl, ENSMUSG00000100774,
Gm38162, Gm15669, Gm37100, Gm29114, Mreg, ENSMUSG00000094050, Gm29185, Cxcr2, Gm37733, ENSMUSG00000093155, Nhej1, Epha4, Gm28386, Pax3, Acsl3, Utp14b, Gm36999, Gm37738, 9930111H07Rik, Psmd1, ENSMUSG00000087538, Tex44, Gm38142, Gm38365, ENSMUSG00000095942,
Gm52972, LOC102637806, Or6b2, Or9s14, Panct2, ENSMUSG00000044757, Gm17634, Gm37779, Gm37219, Tmem177, Marco, Mgat5, Gm38026, ENSMUSG00000086706, Il10, Mapkapk2, Snrpe, ENSMUSG00000097988, Rnpep, Mir181b-1, Mir181a-1, ENSMUSG00000098206, Gm28501, 4930596I21Rik, Aspm,
Glrx2, ENSMUSG00000101661, Gm15479, Smg7, Dhx9, Glul, Teddm2, Mir8114, Gm37802, Ralgps2, Cryzl2, 1600012P17Rik, Gm37634, Tnfsf18, Gm37273, Gm22671, Gm38210, Gm37469, Pogk, Tmco1, Mgst3, Mir6348, ENSMUSG00000098965, Gm25151, Dedd,
Ly9, Cd48, ENSMUSG00000103083, Dcaf8, 4933439K11Rik, Slamf8, Ackr1, Ifi213, Fmn2, Fh1, Gm36992, ENSMUSG00000103367, ENSMUSG00000103958, Hnrnpu, ENSMUSG00000102922, Kif28, Gm37390, Mixl1, Srp9, Aida, Brox, Gm38358, Gm37491, Gm38155, Gm38315,
Prox1, Gm30932, Tatdn3, Nsl1, Gm38188, Sertad4, Syt14, Gm37691, Cd34, ENSMUSG00000103867, Mtrf1l, ENSMUSG00000111902, Gm30906, 4930598N05Rik, Rab32, Gm37299, Gm47703, Gm18942, Il20ra, Slc35d3, Gm26577, Gm33728, Gm10825, Gm23130, ENSMUSG00000081259,
ENSMUSG00000111970, Akap7, Gm40617, Tmem200a, Themis, Gm47845, Clvs2, Gm15939, ENSMUSG00000111665, ENSMUSG00000081873, ENSMUSG00000112878, Vgll2, Nepn, Gm47641, ENSMUSG00000112332, ENSMUSG00000094824, Pald1, D830039M14Rik, Tacr2, Rufy2, ENSMUSG00000112411, Sirt1, Nrbf2, Gm15647, ENSMUSG00000112566,
Adora2a, Mmp11, Slc5a4b, Pcbp3, Ube2g2, Cfap410, Icosl, ENSMUSG00000112641, Madcam1, Polrmt, Pwwp3a, 2310011J03Rik, Mex3d, Btbd2, Diras1, Gm16099, Thop1, Tle2, Gm15917, Gm10778, ENSMUSG00000112110, 1700028I16Rik, Gm38560, Rfx4, ENSMUSG00000112326,
Nup37, Metap2, Ndufa12, Gm16155, ENSMUSG00000089146, Gm24433, Gm48428, Epyc, ENSMUSG00000079183, Zc3h11d, Gm35722, Gm15666, Pawr, Gm23698, Nap1l1, Gm47865, Gm20758, ENSMUSG00000093404, Cct2, Cpm, Ifngas1, ENSMUSG00000104443, Tmbim4, ENSMUSG00000112871, Gm35696,
Srgap1, Avpr1a, Mon2, ENSMUSG00000112208, Gm4178, Gli1, Rdh5, Or6c202, ENSMUSG00000081208, Sfi1, Pla2g3, Gm25142, Kremen1, Urgcp, Ube2d-ps, Snora9, Snhg15, Ramp3, Grb10, ENSMUSG00000085091, Ppp3r1, Gm12033, Gm12034, Gm12042, Mir1933,
Otx1, Gm12051, Gm12057, Sanbr, ENSMUSG00000085167, ENSMUSG00000086439, Ccdc88a, ENSMUSG00000082078, Psme4, Npm1, Slit3, Pank3, Ccng1, Adam19, ENSMUSG00000086981, Or2y16, Mrnip, Or2y6, Gm12207, Tcf7, Il13, Gpx3, Gm24253, ENSMUSG00000084169, Zfp692,
Or2ak5, 2810021J22Rik, Rnf187, ENSMUSG00000108457, Srebf1, Smcr8, ENSMUSG00000088956, Map2k3, Aldh3a1, ENSMUSG00000064718, ENSMUSG00000081340, ENSMUSG00000077457, ENSMUSG00000085762, ENSMUSG00000086674, ENSMUSG00000086490, Map2k4, Cfap52, Mir6406, Tmem107, Alox8, Trp53, Alox12e, Mir6925, ENSMUSG00000094154, Txndc17,
4933427D14Rik, Gm57849, Med31, 4930563E22Rik, Ctns, Or1e35, Or3a1c, Or1a6-ps1, Slc6a4, Gm10392, Traf4, Gm11192, Gm3948, Aldoc, Pigs, Gm23219, ENSMUSG00000085941, Gm24454, ENSMUSG00000086971, 5530401A14Rik, Ccl11, Ccl8, ENSMUSG00000111857, Gas2l2, Ccl4,
ENSMUSG00000081449, Mrm1, Gm11478, Ptrh2, Mmd, Wfikkn2, Acsf2, Col1a1, ENSMUSG00000089404, Igf2bp1, ENSMUSG00000078706, Hoxb6, Hoxb2, Copz2, Mir152, Mir6927, ENSMUSG00000082715, ENSMUSG00000098827, Med24, Top2a, Krtap2-22, Krtap4-25, Gm14193, Krt13, Gm11597,
Fkbp10, Kat2a, Cavin1, Retreg3, Tubg1, Ezh1, Rnd2, ENSMUSG00000065944, Meox1, Gm25337, Eftud2, Dnaaf19, 2410004I01Rik, ENSMUSG00000099681, Ace, Kcnh6, Cd79b, Gm11715, Psmd12, ENSMUSG00000059706, Axin2, ENSMUSG00000085324, Cog1, Rpl38, Gm11699,
Rab37, Trim80, Gga3, Mrps7, Mir5621, Fbf1, Cbx2, Ccdc40, Tbc1d16, Gm11761, Cep131, 0610009L18Rik, Actg1, Faap100, Oxld1, Ccdc137, ENSMUSG00000102881, Cd7, Metrnl, Osr1, Gm48791, Platr19, Rpl21-ps2, Mir6387, Gm18114,
Gm48227, Gm22303, Hpcal1, Gm47733, ENSMUSG00000113616, Pxdn, Tmem18, Gm6993, ENSMUSG00000065195, 9130015A21Rik, Gm18954, Gm15901, Gm25015, Gm48779, Ap4s1, ENSMUSG00000112412, Akap6, ENSMUSG00000070192, ENSMUSG00000095590, Psma6, Brms1l, Foxa1, ENSMUSG00000113228, Gm18113, Sav1,
Gm48747, Trim9, ENSMUSG00000112945, Psma3, Gm47556, Gm11042, ENSMUSG00000113031, Sgpp1, Sptb, Gm47218, Gm48224, Arg2, Gm47941, Adam21, Gm47681, Zfp410, Gm47484, Isca2, Npc2, Rps6kl1, Gm48008, Irf2bpl, Tmed8, Samd15, ENSMUSG00000113011,
Gm8634, Gm47742, Flrt2, Gm47567, Ttc8, ENSMUSG00000112999, Chga, Gm47042, Gm47267, Serpina1f, Serpina1d, Serpina1e, Serpina3h, Dicer1, D430019H16Rik, Gm16084, Hhipl1, Meg3, ENSMUSG00000098990, ENSMUSG00000099132, Wdr20, Zfp839, 6030440G07Rik, Gm266, Snora28,
Bag5, ENSMUSG00000113926, ENSMUSG00000076655, ENSMUSG00000103271, Ighv3-5, Ighv6-4, ENSMUSG00000095923, Gm30948, Gm37511, Ighv1-62-2, ENSMUSG00000106077, ENSMUSG00000076731, Mir6388, Ighv1-71, ENSMUSG00000105928, ENSMUSG00000096694, ENSMUSG00000096107, Akr1c13, Gm47951, Gm48888, Zmynd11, ENSMUSG00000113908, Gm48672, Ggps1, Gm26645,
ENSMUSG00000097806, Gm18362, Rala, ENSMUSG00000113528, Gm48778, ENSMUSG00000076746, H2ac15, H1f5, H4c18, Vmn1r207, Zfp322a, H4c3, Trim38, H2bc1, Carmil1, Gm34639, E2f3, Hus1b, ENSMUSG00000088573, Gm6129, Gm48694, Gm48770, Fars2, Lyrm4, Gm48763,
Gm18643, ENSMUSG00000100022, Gm47754, Mir5124a, Rps17-ps1, ENSMUSG00000095255, Gfod1, Gm34084, 4931429P17Rik, Phf2, ENSMUSG00000086889, Aspn, ENSMUSG00000091383, ENSMUSG00000106200, ENSMUSG00000063166, Arl10, Pcbd2, Qng1, 4930455J16Rik, Gm47947, Zfp808, Zfp1008, ENSMUSG00000095020, Gm48413, Gm48824,
Irx1, Irx2, Nkd2, ENSMUSG00000090004, ENSMUSG00000077337, Gm48302, Gm8288, ENSMUSG00000081816, Rhobtb3, Cetn3, ENSMUSG00000097793, Tmem161b, Gm29680, Zcchc9, A630019I02Rik, Gm48316, Aggf1, Iqgap2, Hexb, Gm21976, Mccc2, Naip6, Gm31452, ENSMUSG00000114475, ENSMUSG00000114361,
Gm3226, Slc38a9, Mir449c, Cdc20b, Gpx8, Esm1, Gm47463, Gm41073, Gm47040, ENSMUSG00000093072, Gm47776, Pelo, Gm47892, Gm18945, Abhd6, Gm22053, ENSMUSG00000097148, Gm31517, Dnajc9, Mrps16, Chchd1, ENSMUSG00000097577, ENSMUSG00000084940, Gm52995, Gm24031,
Sh3bp5, ENSMUSG00000115523, ENSMUSG00000115431, Mmrn2, Gm48953, Gm17940, ENSMUSG00000114782, Ear10, Fermt2, Gm49123, Gm15222, Gm48939, Fbxo34, 4930538L07Rik, Or11j4, Mettl17, ENSMUSG00000105548, Trdj2, Traj34, Traj33, Traj32, Traj28, Traj21, Traj12, Traj11,
ENSMUSG00000105501, Cdh24, Gm17606, ENSMUSG00000072492, Gm23596, Nrl, Irf9, Nfatc4, Mcpt2, Gm8971, Ift88, Sap18, Mir3077, Ska3, Mrpl57, Gm33321, Phf11a, Mtmr6, ENSMUSG00000101797, ENSMUSG00000114642, ENSMUSG00000098914, Mir6541, Defb48, Pinx1, Nuggc,
Scara5, Gm19222, Gm24258, Gm25517, Serp2, Rgcc, Olfm4, Gm23278, ENSMUSG00000115505, Klhl1, Gm16331, Bora, Mzt1, ENSMUSG00000054391, Klf12, Gm48937, ENSMUSG00000092664, Gm48972, Gm26255, Gm31072, 1700100I10Rik, ENSMUSG00000077661, Gm16835, Gm20167, ENSMUSG00000085133,
ENSMUSG00000102112, Prkaa1, Gm2150, Gm41271, ENSMUSG00000115840, Gm19883, ENSMUSG00000055416, Gm49215, Cct5, ENSMUSG00000107924, ENSMUSG00000115140, Gm9501, ENSMUSG00000115127, ENSMUSG00000080408, Gm41307, Gm49438, Gm26684, Has2, Slc22a22, Rnf139, Gm49356, Tatdn1, Mtss1, Nsmce2, ENSMUSG00000115862,
Gsdmc, Dnaaf11, Gm17189, Eef1d, Ccdc166, Gm18911, Kctd17, Tmprss6, Lgals2, Ankrd54, Apobec3, Syngr1, Grap2, Dnajb7, Gm49488, Mei1, Serhl, ENSMUSG00000075511, Pnpla3, Prr5, Phf21b, Nup50, Mirlet7b, Mirlet7c-2, Trmu,
Gm49548, Cerk, Creld2, Alg12, C230037L18Rik, Kmt2d, Asic1, Fam186a, Gm21917, Slc11a2, ENSMUSG00000084688, Dazap2, ENSMUSG00000097093, Scn8a, Ankrd33, Igfbp6, Atp5mc2, Mir688, Hoxc10, Nfe2, Gtsf1, ENSMUSG00000095834, Or2c1, Pam16, Coro7,
Nmral1, Nudt16l1, Gm16861, Ppl, Gm41414, ENSMUSG00000008658, ENSMUSG00000116274, ENSMUSG00000109857, A930007A09Rik, Cebpd, ENSMUSG00000115882, Spag6l, Crkl, Gm6048, Dgcr8, ENSMUSG00000089044, Iglv1, Gm49745, Gm49744, Camk2n2, Ece2, Psmd2, 2510009E07Rik, Ehhadh, Igf2bp2,
Gm26447, Gm24616, Snora81, ENSMUSG00000104599, Rfc4, ENSMUSG00000116733, Gm49514, Gm18896, AU015336, Gmnc, Gm32679, 4632428C04Rik, Gm49757, Gm49756, Gm25375, ENSMUSG00000116581, Gm49404, Senp5, Gm15657, Sec22a, Pdia5, Hspbap1, ENSMUSG00000096342, Gm6815, Stfa2,
Gm49662, Gm49569, Gm15953, Gm9968, Tigit, Spice1, Gm15638, ENSMUSG00000084503, Cep97, Gm8900, Tmem45a, Gm15839, Tmem45a2, Cpox, Crybg3, Arl6, 4930547E14Rik, Hspa13, Mir155hg, Jam2, Gabpa, Atp5pf, App, Krtap7-1, Gm49727,
Gm49611, Olig2, Itsn1, Atp5po, Cbr1, Kcnj6, Get1, Tiam2, 4930452A19Rik, Gm49962, Gm15946, Dll1, Gm7177, ENSMUSG00000116768, ENSMUSG00000098164, Zfp40, 6330415G19Rik, Casp16, Amdhd2, Mir5134, Mlst8, Fbxl16, Gm16580, Gm49773, ENSMUSG00000116884,
Brpf3, Gm49864, Cdkn1a, Mdga1, ENSMUSG00000089622, Wdr4, Gm50103, Gm30571, ENSMUSG00000097305, Cyp4f16, Gm50046, ENSMUSG00000091968, Adamts10, Pfdn6, Wdr46, B3galt4, Slc39a7, Rxrb, Gm20427, H2-DMb2, Gm20496, H2-Ab1, ENSMUSG00000082103, Pbx2, Ly6g5c,
Aif1, H2-Q2, H2-Q4, ENSMUSG00000079505, Ppp1r18, Dhx16, ENSMUSG00000073405, BC023719, H2-T5, Gm20478, H2-M10.3, Or2h1b, ENSMUSG00000092556, Or5v1, Or2h15, ENSMUSG00000106106, Cdc5l, Gm49805, Tjap1, Dlk2, Dnph1, Pex39, Trerf1, ENSMUSG00000096361, Gm9191,
Pot1b, Zfp959, Stap2, Mydgf, A230051N06Rik, Ticam1, Arrdc5, Clpp, Gm49856, Fbxl17, Gm49930, Gm49931, Epb41l3, ENSMUSG00000073374, ENSMUSG00000117637, Ltbp1, Gm50029, Vit, Atl2, C230072F16Rik, Slc8a1, Mta3, ENSMUSG00000117611, Abcg8, ENSMUSG00000095035,
Fshr, Gm6225, Gm50088, Gm10556, Gm26682, ENSMUSG00000117519, ENSMUSG00000094334, LOC118568368, Greb1l, Gm49968, Impact, A830021F12Rik, Asxl3, Nol4, Galnt1, Gm49980, Wdr33, Sft2d3, Myo7b, Gm5969, Camk4, ENSMUSG00000097710, Ctnna1, Gm50145, Ecscr,
Sting1, Cxxc5, ENSMUSG00000080529, ENSMUSG00000085172, E230025N22Rik, Zmat2, Pcdhb22, Pcdhga4, ENSMUSG00000103081, Pcdhgc5, ENSMUSG00000089983, ENSMUSG00000099111, ENSMUSG00000099157, ENSMUSG00000118193, Ppp2r2b, Jakmip2, Gm94, Spink6, Spink12, Ccdc112, Commd10, ENSMUSG00000117588, Ppic, Gm19466, Gm22597,
ENSMUSG00000117688, Slc26a2, ENSMUSG00000097324, Grpel2, 1500015A07Rik, Gm50128, Gm50228, Zfp532, Mc2r, 4930546C10Rik, ENSMUSG00000117889, Mex3c, Gm17943, ENSMUSG00000094153, ENSMUSG00000118311, Hdhd2, Siglec15, Slc14a1, ENSMUSG00000118301, Gm19062, ENSMUSG00000118012, ENSMUSG00000118060, Gm7289, Gm7798, ENSMUSG00000117739,
Aldh3b3, Gm16312, Ndufv1, Tmem134, Mir6986, LOC132660285, ENSMUSG00000117966, Kcnk7, Tm7sf2, Majin, Macrod1, Slc22a28, Slc22a8, Wdr74, ENSMUSG00000064032, Ddb1, Tkfc, Tmem109, ENSMUSG00000100918, Vps13a, ENSMUSG00000118126, Gm50181, Tmc1, Gm52981, Cemip2,
Gm34432, Gm35438, Plgrkt, Sgms1, Kif20b, A830019P07Rik, Gm47735, Myof, Tbc1d12, Cyp2c68, Hps1, Slc25a28, ENSMUSG00000025194, Ndufb8, Gm20395, Mrpl43, Fbxw4, Psd, Cuedc2, Gm24610, Pcgf6, Gm50430, Smc3, Gm50285, Gfra1,
Eno4, Emx2os, Gm19956, Frmd4a, Celf2, Gata3un, Gm23877, Gm37343, ENSMUSG00000080801, Cubn, Slc39a12, Gm38273, ENSMUSG00000104106, Gm13326, Msrb2, Gm13346, ENSMUSG00000085330, ENSMUSG00000083796, Tubb4b, Ndor1, Tmem203, Uap1l1, ENSMUSG00000082357, Ubac1, Inpp5e,
Snora43, Cacfd1, Med27, Gle1, Crat, Prrx2, Aif1l, Uck1, Sh2d3c, ENSMUSG00000085742, Gm13448, AI182371, ENSMUSG00000081841, Lhx6, Rpl35, Golga1, Gm16523, ENSMUSG00000098566, ENSMUSG00000098320, Gm13478, Lypd6, ENSMUSG00000085429, Rbm43, A430018G15Rik, Stam2,
Gm14035, Gm24549, Kcnj3, ENSMUSG00000084938, 4930555B11Rik, ENSMUSG00000086129, Pkp4, Ccdc148, Tanc1, Dpp4, ENSMUSG00000088994, ENSMUSG00000027022, ENSMUSG00000087467, B3galt1, Gm13613, Ppig, Tlk1, Dync1i2, Eif1-ps3, Plekha3, Ccdc141, Gm14463, Gm14466, Frzb, ENSMUSG00000077382,
Or5t17, Or10ag58, Or4c110, Madd, Arhgap1, ENSMUSG00000081730, Mapk8ip1, Slc35c1, Gm10804, Alkbh3, Hsd17b12, 4930547E08Rik, ENSMUSG00000076234, Gm13875, Gm13885, Gm13936, Or4f7d-ps1, Gm13940, ENSMUSG00000085448, 4930412B13Rik, Gpr176, Eif2ak4, Disp2, Bahd1, Tyro3,
Pla2g4b, Tgm5, Tubgcp4, ENSMUSG00000081967, Rps12-ps10, Slc30a4, Kcnip3, ENSMUSG00000092719, AI847159, Il1bos, Snrpb, Ptpra, Ddrgk1, ENSMUSG00000087405, Gm39938, Bmp2, 4930545L23Rik, Btbd3, Otor, Zfp133-ps, Gm11759, Cd93, Napb, ENSMUSG00000087433, Srxn1,
Rbck1, Pofut1, Cdk5rap1, Cbfa2t2, E2f1, Raly, Gm17581, Cpne1, Rbm12, Gm28036, Gm14225, Mir7685, Gm25187, Gm14202, Gm11454, Ada, Rims4, Dbndd2, Dnttip1, Cdh22, Gm11461, Gm11462, Gm14267, Arfgef2, Gm23201,
ENSMUSG00000077698, Gm11472, ENSMUSG00000085914, Gm20431, Peds1, Cebpb, Ankrd60, Rab22a, Ppp4r1l-ps, Sycp2, Rps21, Mir3091, Fndc11, Stmn3, Samd10, ENSMUSG00000082786, Gm17308, ENSMUSG00000088229, C030034L19Rik, ENSMUSG00000084684, ENSMUSG00000096391, ENSMUSG00000102699, Gm37523, ENSMUSG00000105670, Mannr,
Gm38066, Gm37652, Zmat3, Gm37592, Gm42208, ENSMUSG00000082878, Gm12534, ENSMUSG00000054779, Gm43820, ENSMUSG00000105359, ENSMUSG00000076385, ENSMUSG00000105360, Intu, Fundc2b, Gm37846, Gm38000, Gm30074, Gm37007, Gm25132, Tm4sf1, Tsc22d2, Aadacl2, Gpr149, Tiparp, Gm50014,
Mlf1, Mfsd1, Kpna4, Gm37256, Gm6677, 4921511C10Rik, Gask1b, ENSMUSG00000056023, ENSMUSG00000104043, Gm37855, Fcrl1, Arhgef11, ENSMUSG00000093230, Bcan, Naxe, Gon4l, Hcn3, Kcnn3, Tpm3, Slc27a3, Gm37087, Sprr2g, S100a11, Lysmd1, Scnm1,
Gm128, Prpf3, Gm26594, Aph1a, Plekho1, Lix1l, Pex11b, Gm42957, Or13l2, Hao2, Gm22341, Gm43121, Gm12485, Gm43463, Gm43465, Gm43467, Gm43135, ENSMUSG00000088016, Chil6, Prok1, Ahcyl1, ENSMUSG00000049231, Atxn7l2, Gm12535, Gm22337,
Gm43109, Agl, Gm42892, Gm23432, Gm43568, Fabp2, Gm42823, Gm16958, Ap1ar, Gm43653, Gm28543, Etnppl, Gm43350, ENSMUSG00000105558, Gm22322, Gm30484, ENSMUSG00000083610, Bank1, Rap1gds1, Gm24457, Gm43447, ENSMUSG00000097183, Gm10287, ENSMUSG00000105797, Gm31121,
AI115009, Gm26456, Esrp1, Gm11844, Ripk2, Rmdn1, Coq3, Mms22l, Gm11906, ENSMUSG00000087049, Lyrm2, Tmem215, Dnaja1, Mir207, Nol6, Arid3c, Vcp, Gba2, Rgp1, Hrct1, Ccin, Tstd2, Trmo, Nans, Anks6,
ENSMUSG00000087500, ENSMUSG00000098518, Aldob, Nipsnap3a, Nipsnap3b, Slc44a1, Zfp462, Klf4, Actl7a, Txn1, Ecpas, Gng10, Susd1, Mup9, ENSMUSG00000094743, ENSMUSG00000096891, Mup14, Mup18, ENSMUSG00000083304, Mup20, ENSMUSG00000085223, Mir455, Akna, Gm24234, Gm11216,
Astn2, ENSMUSG00000106523, Gm11228, ENSMUSG00000085482, ENSMUSG00000084851, Mir491, Wincr1, Larp7-ps, ENSMUSG00000095898, ENSMUSG00000085931, Cyp2j15-ps, Angptl3, Cachd1, Gm12795, Mier1, Gm12718, ENSMUSG00000089065, Gm26047, ENSMUSG00000106163, Gm37253, Acot11, Cdcp2, Tmem59, Tceanc2, Ndc1,
Gm23354, Zyg11a, ENSMUSG00000082771, Bend5, Mob3c, Dmbx1, Lurap1, ENSMUSG00000028698, ENSMUSG00000096280, Artn, Or10ak9, Frg2f1, Ctps1, Smap2, Gm12890, Gm12888, Bmp8b, Heyl, Lsm10, Mnmip1, Gja4, Gjb4, Phc2, Gm12979, Mecr,
Taf12, Rpa2, ENSMUSG00000089298, Gpr3, ENSMUSG00000085009, Mtfr1l, Gm24362, ENSMUSG00000066178, Rnf186, Padi4, Gm13031, Arhgef19, Fam131c, Ctrcos, Tmem51, Tmem51os1, Prdm2, Gm13135, Zfp984, Gm20707, Plod1, Fbxo44, Rpsa-ps12, Ctnnbip1, Gm24381,
Clstn1, Rere, ENSMUSG00000085097, Tnfrsf9, ENSMUSG00000081544, Rpl22, Plch2, Cfap74, Sdf4, Noc2l, Gm43623, ENSMUSG00000078183, ENSMUSG00000062038, Gm43214, Pmpcb, Lhfpl3, Gm43058, Gm55895, Fastk, Asb10, Wdr86, Kmt2c, Actr3b, Gm43611, Lmbr1,
ENSMUSG00000097561, Nom1, Abhd1, Gm9970, ENSMUSG00000106654, ENSMUSG00000106896, Letm1, Gm42851, ENSMUSG00000085166, Tbc1d14, C1qtnf7, Gm43182, ENSMUSG00000072962, Gm7988, ENSMUSG00000095857, Sod3, Zcchc4, Rell1, ENSMUSG00000097640, ENSMUSG00000106205, Fam114a1, Gm43289, Gm42646, ENSMUSG00000093070, Shisa3,
ENSMUSG00000106947, Gm43499, Gm42732, ENSMUSG00000106735, Scfd2, Epha5, Gm20121, Gm53044, Gm43369, Mob1b, Adamts3, Gm43085, 1700063O14Rik, Mir6415, Fam47e, Gm43172, Gm43145, ENSMUSG00000105801, Nkx6-1, ENSMUSG00000106492, Gm15844, Gm25721, Sparcl1, Gm42915, Gm43423,
Tgfbr3, Gm26692, ENSMUSG00000105421, Gm9850, Slc49a3, Pcgf3, Ccdc121rt3, ENSMUSG00000104576, Trpv4, Mir7028, Srsf9, Gcn1, Srrm4, Suds3, Gm26411, Gm30657, Acad12, Vps29, Rad9b, Gm43301, Gm10064, Cfap251, Gm43133, Clip1, Gm43661,
Pitpnm2os2, Sbno1, ENSMUSG00000099144, Gm37415, Tctn2, Slc15a4, Gm43474, Auts2, Gm43018, Mir7228, Bcl7b, Styxl1, Mdh2, Dtx2, Ift22, Cldn15, Gm42456, ENSMUSG00000106058, Pop7, 9130604C24Rik, Azgp1, Pdgfa, Prkar1b, Gm43338, Gm43703,
Card11, Sdk1, Daglb, Lmtk2, Cyp3a59, Usp12, ENSMUSG00000104845, Flt3, Pomp, 8430423G03Rik, Gm15406, Gm15408, Gm43150, Gm52977, ENSMUSG00000106764, Pds5b, ENSMUSG00000107387, Dlx6, Gm8428, Cav1, Cftr, Ndufa5, Lmod2, Gm42548, Hilpda,
Irf5, 1700012C14Rik, Plxna4, Gm22321, Cyren, 1700065J11Rik, Zc3hav1l, Hipk2, Adck2, Ndufb2, Gm16272, Tas2r108, Trbv2, 5830405F06Rik, 2010310C07Rik, Tas2r135, Gm44282, AI854703, Malsu1, ENSMUSG00000107916, Gm8035, ENSMUSG00000099068, Gm44445, Chn2, Plekha8,
Crhr2, Kbtbd2, ENSMUSG00000108080, ENSMUSG00000107968, Gm44050, Igkv4-56, Igkv4-51, Igkv12-44, Thnsl2, Krcc1, Mir8112, Mrpl35, Lrrtm1, Gm44286, Gm43981, Gm43985, Dqx1, B230319C09Rik, Actg2, Gm25054, Cyp26b1, Gm44941, Gm28720, Gm44416, Antxr1,
Gm43904, Gm5577, Gm44187, Eefsec, ENSMUSG00000107561, Gm43937, Txnrd3, Vmn1r40, ENSMUSG00000108574, Mrps25, Gm22840, Gm43997, 4930511E03Rik, Suclg2, Tafa1, ENSMUSG00000107514, ENSMUSG00000097834, Gm15631, Rpl36-ps12, ENSMUSG00000098674, Gm38167, Gt(ROSA)26Sor, Ttll3, Washc2, 9530062K07Rik,
Marchf8, Gm44957, Zfp239, Gm29509, Zfp248, Zfp9, ENSMUSG00000118520, Mir706, Gm10420, 4930417O13Rik, Kcna5, Dyrk4, ENSMUSG00000106755, ENSMUSG00000107060, Gm43992, Gm47861, Klra8, Klra13-ps, Gm44828, Magohb, Gm44958, ENSMUSG00000082691, ENSMUSG00000071141, Gm11077, Slco1a5,
Tuba3b, Fgfr1op2, Ints13, Stk38l, Klhl42, 4732416N19Rik, ENSMUSG00000095288, Gm43908, Dennd5b, Gm29708, Gm44877, ENSMUSG00000109549, Gm16306, Smim17, Gm22649, ENSMUSG00000109488, Vmn2r-ps35, Gm20679, Zscan22, Rps5, Rnf225, Zfp324, Rpap3-ps1, ENSMUSG00000108610, Gm5586
